GO term: all-trans-retinol dehydrogenase (NADP+) activity
Species: Gallus gallus
Database: Gene Ontology annotations
Description: Catalysis of the reaction: all-trans-retinol + NADP+ = all-trans-retinal + NADPH + H+.
Identifier: GO:0052650
Synonyms: NADP-retinol dehydrogenase activity
Parent terms: is a alcohol dehydrogenase (NADP+) activity
Aspect: molecular function
Evidence codes: IEA electronic annotation

Genes annotated directly: enables, IEA (6):
- DHRS3 (dehydrogenase/reductase 3)
- DHRS7 (dehydrogenase/reductase 7)
- RDH10 (retinol dehydrogenase 10 (all-trans))
- RDH11 (retinol dehydrogenase 11 (all-trans/9-cis/11-cis))
- RDH14 (retinol dehydrogenase 14 (all-trans/9-cis/11-cis))
- RDH8L2 (retinol dehydrogenase 8 like 2)
